# retromer complex

Organism: Dictyostelium discoideum
Source: Gene Ontology annotations
Aspect: cellular component
Evidence codes: IBA biological aspect of ancestor; IEA electronic annotation; ISS sequence or structural similarity

A conserved hetero-pentameric membrane-associated complex involved in retrograde transport from endosomes to the Golgi apparatus. The budding yeast retromer comprises Vps35p, Vps29p, Vps26p, Vps5p, and Vps17p. The mammalian complex shows slight variation in composition compared to yeast, and comprises SNX1 or SNX2, SNX5 or SNX6, VPS26A or VPS26B, VPS29, and VPS35.

Genes annotated directly (5):
- vps35 (vacuolar sorting protein 35): part of, ISS; IBA
- vps5 (Phox domain-containing protein): part of, ISS
- vps29 (metallophosphoesterase domain-containing protein): part of, IEA; ISS; IBA
- vps26 (vacuolar protein sorting-associated protein 26): part of, ISS
- DDB_G0281891 (RabGAP/TBC domain-containing protein): part of, IBA

Identifier: GO:0030904
Parent terms: is a membrane protein complex; part of endomembrane system
Child terms with annotated genes: retromer, tubulation complex (1); retromer, cargo-selective complex (2)
